# vpi3V

Organism: Caenorhabditis elegans
Source: Alliance of Genome Resources curated wild-type expression

Pharyngo-intestinal valve

Genes expressed here (1):
- pnc-1 (nicotinamidase): (Nematoda Life Stage, in situ reporter) PMID:24753121

Identifier: WBbt:0004484
Parent terms: is a pharyngeal-intestinal valve cell
